Organism: Homo sapiens
Source: Harmonizome dataset Pathway Commons Protein-Protein Interactions
Set type: interacting protein
Association: protein-protein associations from low-throughput or high-throughput protein-protein interaction data
Measurement: association by data aggregation

Genes (2):
NRF1, UBC

Gene list: MSRA
methionine sulfoxide reductase A. This gene encodes a ubiquitous and highly conserved protein that carries out the enzymatic reduction of methionine sulfoxide to methionine. Human and animal studies have shown the highest levels of expression in kidney and nervous tissue. The protein functions in the repair of oxidatively damaged proteins to restore biological activity. Alternative splicing results in multiple transcript variants. [provided by RefSeq, May 2014] (NCBI Entrez Gene Database, 4482)
Link: http://www.ncbi.nlm.nih.gov/gene/4482
